Set: CHLORDIAZEPOXIDE HYDROCHLORIDE
Species: Homo sapiens
Database: Harmonizome dataset DGIdb Drug Targets 2026
Link: https://dgidb.org/results?searchType=drug&searchTerms=CHLORDIAZEPOXIDE HYDROCHLORIDE
Set type: drug
Association: protein-drug associations by data aggregation and curation
Measurement: association by data aggregation

Genes (16):
- GABRQ (gamma-aminobutyric acid type A receptor subunit theta)
- GABRG1 (gamma-aminobutyric acid type A receptor subunit gamma1)
- GABRE (gamma-aminobutyric acid type A receptor subunit epsilon)
- GABRD (gamma-aminobutyric acid type A receptor subunit delta)
- GABRB3 (gamma-aminobutyric acid type A receptor subunit beta3)
- GABRB1 (gamma-aminobutyric acid type A receptor subunit beta1)
- GABRG2 (gamma-aminobutyric acid type A receptor subunit gamma2)
- GABRP (gamma-aminobutyric acid type A receptor subunit pi)
- GABRB2 (gamma-aminobutyric acid type A receptor subunit beta2)
- GABRG3 (gamma-aminobutyric acid type A receptor subunit gamma3)
- GABRA4 (gamma-aminobutyric acid type A receptor subunit alpha4)
- GABRA6 (gamma-aminobutyric acid type A receptor subunit alpha6)
- GABRA3 (gamma-aminobutyric acid type A receptor subunit alpha3)
- GABRA5 (gamma-aminobutyric acid type A receptor subunit alpha5)
- GABRA2 (gamma-aminobutyric acid type A receptor subunit alpha2)
- GABRA1 (gamma-aminobutyric acid type A receptor subunit alpha1)
